Gene list: Polyradiculoneuropathy
Species: Homo sapiens
Database: Harmonizome dataset DISEASES Text-mining Gene-Disease Association Evidence Scores 2025
Set type: disease
Association: gene-disease associations from automated text-mining of biomedical literature
Measurement: association by text-mining

Genes (111):
NFASC MAG CNTN1 CNTNAP1 DPYSL5 AMPH CNTNAP2 ALB MYOM2 MOG MBP MUSK GLDN BIN1 CKB CKMT2 CKMT1B CKM CRP KLHL11 ACE2 SOX1 LGI1 PNMA2 IL6
CD4 LUZP4 TNF CTLA4 DPP10 OR7D4 CD8A DPP6 ZIC4 IL1B DNER IFNG PIK3C2A NEFL GAD2 PDCD1 PMP22 CNTN2 SMCO4 CD274 TRIM21 IFNB1 RNMT IL10 MAP1B
SSB CD68 CXCL10 IL17A P2RX4 NEFH ACE DPYSL4 GJB1 CCL2 TTR IL2 ADAM22 RCVRN GPT TMPRSS2 IGLON5 IFNA2 PRTN3 NRCAM MPZL1 GALC SPTAN1 SEPTIN5 IL4
IFNA1 GPR32 CCL5 IL1A CRMP1 KCNH4 CXCL8 CD19 HAPLN2 EXOSC10 GRM1 FCGRT STK10 SLC52A3 PDE10A GFAP SCN9A TTN SLC12A6 PRX PF4 CDR2L TPO CD1E SLC52A2
PMP2 ICAM1 F2 BDNF CD86 POMC IFNA17 IFNA4 CD1B TNFSF13B CSF2
